GO term: opsin binding
Species: Mus musculus
Database: Gene Ontology annotations
Description: Binding to an opsin, any of a group of hydrophobic, integral membrane glycoproteins located primarily in the disc membrane of rods or cones, involved in photoreception.
Identifier: GO:0002046
Parent terms: is a protein binding
Aspect: molecular function
Evidence codes: IBA biological aspect of ancestor; IDA direct assay; IEA electronic annotation; IPI physical interaction

Genes annotated directly (5):
- Sptbn5 (spectrin beta, non-erythrocytic 5): enables, IDA PMID:23704327
- Prcd (photoreceptor disc component): enables, IPI with Rho PMID:27509380; IBA
- Ift20 (intraflagellar transport 20): enables, IPI with Opn1mw (has input Opn1mw) PMID:21307337; IPI with Rho (has input Rho) PMID:21307337
- Arr3 (arrestin 3, retinal): enables, IDA PMID:12486395; IPI with Opn1mw PMID:12853434; IPI with Opn1sw PMID:12853434; IEA
- Sag (S-antigen, retina and pineal gland (arrestin)): enables, IDA PMID:12486395; IEA
